# t1d

Organism: Homo sapiens
Source: Harmonizome dataset GeneRIF Biological Term Annotations
Set type: biological term
Association: gene-biological term associations from literature-supported statements describing functions of genes
Measurement: association by literature curation

Genes (66):
- ACE2 (angiotensin converting enzyme 2)
- APOM (apolipoprotein M)
- BANK1 (B cell scaffold protein with ankyrin repeats 1)
- BTLA (B and T lymphocyte associated)
- CCL11 (C-C motif chemokine ligand 11)
- CCL2 (C-C motif chemokine ligand 2)
- CCL3L1 (C-C motif chemokine ligand 3 like 1)
- CCL5 (C-C motif chemokine ligand 5)
- CD226 (CD226 molecule)
- CD28 (CD28 molecule)
- CTLA4 (cytotoxic T-lymphocyte associated protein 4)
- CTSH (cathepsin H)
- DLK1 (delta like non-canonical Notch ligand 1)
- ERBB3 (erb-b2 receptor tyrosine kinase 3)
- FCRL3 (Fc receptor like 3)
- FOXP3 (forkhead box P3)
- GAD2 (glutamate decarboxylase 2)
- HLA-C (major histocompatibility complex, class I, C)
- HLA-DQA1 (major histocompatibility complex, class II, DQ alpha 1)
- HLA-DQB1 (major histocompatibility complex, class II, DQ beta 1)
- HLA-DRB1 (major histocompatibility complex, class II, DR beta 1)
- HTR1A (5-hydroxytryptamine receptor 1A)
- IFIH1 (interferon induced with helicase C domain 1)
- IFNA1 (interferon alpha 1)
- IFNA2 (interferon alpha 2)
- IKZF2 (IKAROS family zinc finger 2)
- IL15 (interleukin 15)
- IL17A (interleukin 17A)
- IL1RN (interleukin 1 receptor antagonist)
- IL2 (interleukin 2)
- IL2RA (interleukin 2 receptor subunit alpha)
- IL7R (interleukin 7 receptor)
- INS (insulin)
- ITCH (itchy E3 ubiquitin protein ligase)
- KIR2DL1 (killer cell immunoglobulin like receptor, two Ig domains and long cytoplasmic tail 1)
- LTA (lymphotoxin alpha)
- MBL2 (mannose binding lectin 2)
- MEG3 (maternally expressed 3)
- MGAT1 (alpha-1,3-mannosyl-glycoprotein 2-beta-N-acetylglucosaminyltransferase)
- MIF (macrophage migration inhibitory factor)
- MIR326 (microRNA 326)
- NFKB1 (nuclear factor kappa B subunit 1)
- NOD2 (nucleotide binding oligomerization domain containing 2)
- NRP1 (neuropilin 1)
- PDCD1 (programmed cell death 1)
- PPARG (peroxisome proliferator activated receptor gamma)
- PTPN22 (protein tyrosine phosphatase non-receptor type 22)
- RNF180 (ring finger protein 180)
- SERPINA1 (serpin family A member 1)
- SLC11A1 (solute carrier family 11 member 1)
- SLC2A1 (solute carrier family 2 member 1)
- SLC2A3 (solute carrier family 2 member 3)
- SLC30A8 (solute carrier family 30 member 8)
- STAT4 (signal transducer and activator of transcription 4)
- SUMO4 (small ubiquitin like modifier 4)
- TCF7L2 (transcription factor 7 like 2)
- TJP1 (tight junction protein 1)
- TLR2 (toll like receptor 2)
- TLR9 (toll like receptor 9)
- TNF (tumor necrosis factor)
- TNFAIP3 (TNF alpha induced protein 3)
- TXN (thioredoxin)
- TYK2 (tyrosine kinase 2)
- UBASH3A (ubiquitin associated and SH3 domain containing A)
- VDR (vitamin D receptor)
- ZAP70 (zeta chain of T cell receptor associated protein kinase 70)
